Organism: Sus scrofa
Source: Gene Ontology annotations
Aspect: molecular function
Evidence codes: IBA biological aspect of ancestor; IEA electronic annotation

Genes annotated directly (2):
- MCU: enables, IBA; IEA
- SLC16A12 (solute carrier family 16 member 12): enables, IEA

Further genes annotated to more specific terms (6):
- MFSD1 (major facilitator superfamily domain containing 1)
- SLC17A6 (solute carrier family 17 member 6)
- SLC17A8 (solute carrier family 17 member 8)
- SLC17A9 (solute carrier family 17 member 9)
- SLC2A4 (solute carrier family 2 member 4)
- UCP2 (uncoupling protein 2)

GO term: uniporter activity
Catalysis of the transport of a single molecular species across a membrane; transport is independent of the movement of any other molecular species.
Identifier: GO:0015292
Synonyms: facilitated diffusion carrier; single-species transporter activity
Parent terms: is a secondary active transmembrane transporter activity
Child terms with annotated genes: hexose uniporter activity (1); membrane potential driven uniporter activity (4); dipeptide uniporter activity (1)
